Set: GOBP_NEGATIVE_REGULATION_OF_SYNAPSE_ORGANIZATION
Species: Homo sapiens
Database: MSigDB 2026.2.Hs, GO biological process
Description: negative regulation of synapse organization
Exact source: GO:1905809

Members (15):
PTPN13, WNT5A, NEGR1, NEUROD2, SLIT1, ROBO2, MDGA2, APOE, EPHA7, DKK1, ARHGEF15, CBLN1, CLSTN3, TLR2, PGRMC1
